ATAXIA, EARLY-ONSET, WITH OCULOMOTOR APRAXIA AND HYPOALBUMINEMIA
Homo sapiens, DisGeNET, all sources

UMLS: C1859598
Class: Disease or Syndrome

Score 0.3 or more (2):
- APTX (aprataxin)
- MRE11 (MRE11 double strand break repair nuclease)

Score 0.1 to 0.3 (1):
- PNKP (polynucleotide kinase 3'-phosphatase)

Score below 0.1, mostly text-mined (17):
- IDH1 (isocitrate dehydrogenase (NADP(+)) 1)
- SETX (senataxin)
- FXN (frataxin)
- XRCC6P5 (X-ray repair cross complementing 6 pseudogene 5)
- APEX1 (apurinic/apyrimidinic endodeoxyribonuclease 1)
- EGFR (epidermal growth factor receptor)
- PARP1 (poly(ADP-ribose) polymerase 1)
- STS (steroid sulfatase)
- ATM (ATM serine/threonine kinase)
- GABPA (GA binding protein transcription factor subunit alpha)
- MGMT (O-6-methylguanine-DNA methyltransferase)
- NFE2L2 (NFE2 like bZIP transcription factor 2)
- NRF1 (nuclear respiratory factor 1)
- OGG1 (8-oxoguanine DNA glycosylase)
- SDHA (succinate dehydrogenase complex flavoprotein subunit A)
- TOP1 (DNA topoisomerase I)
- XRCC1 (X-ray repair cross complementing 1)
